Organism: Homo sapiens
Source: Harmonizome dataset PFOCR Pathway Figure Associations 2024
Set type: pathway
Association: protein-pathway associations extracted from figures in published literature
Measurement: association by literature curation

Genes (15):
- DLK2 (delta like non-canonical Notch ligand 2)
- IGF1 (insulin like growth factor 1)
- MAF (MAF bZIP transcription factor)
- HEY1 (hes related family bHLH transcription factor with YRPW motif 1)
- GSK3B (glycogen synthase kinase 3 beta)
- MTOR (mechanistic target of rapamycin kinase)
- DLL1 (delta like canonical Notch ligand 1)
- DLK1 (delta like non-canonical Notch ligand 1)
- PTEN (phosphatase and tensin homolog)
- MDM2 (MDM2 proto-oncogene)
- ATR (ATR checkpoint kinase)
- ATM (ATM serine/threonine kinase)
- APC (APC regulator of Wnt signaling pathway)
- DLL3 (delta like canonical Notch ligand 3)
- DLL4 (delta like canonical Notch ligand 4)

Set: PMC11021430__F5
Representative scheme illustrating regulatory mechanisms of PTEN in BMSCs (Pathway Figure Optical Character Recognition, )
Study: PMC11021430
Link: https://pfocr.wikipathways.org/figures/PMC11021430__F5.html
